GO term: acetyl-CoA carboxylase activity
Species: Danio rerio
Database: Gene Ontology annotations
Description: Catalysis of the reaction: ATP + acetyl-CoA + HCO3- = ADP + phosphate + malonyl-CoA.
Identifier: GO:0003989
Parent terms: is a CoA carboxylase activity
Aspect: molecular function
Evidence codes: IBA biological aspect of ancestor; IEA electronic annotation

Genes annotated directly (2):
- acaca (acetyl-CoA carboxylase alpha): enables, IEA
- acacb (acetyl-CoA carboxylase beta): enables, IEA; IBA
